Organism: Homo sapiens
Source: CellMarker 2.0
Tissue: Intestine
Condition: Colorectal Cancer

Marker genes (9):
- CEACAM5 (CEA cell adhesion molecule 5): reported as CEA; experiment (PMID 31031003, 34595059); review (PMID 31133507)
- CA-199: experiment (PMID 34595059)
- Pan-keratin: experiment (PMID 34197832)
- CA-153: experiment (PMID 34595059)
- MUC16 (mucin 16, cell surface associated): experiment (PMID 34595059)
- E-Cadherin: experiment (PMID 34197832)
- OLFM4 (olfactomedin 4): experiment (PMID 31744909)
- CX3CR1 (C-X3-C motif chemokine receptor 1): experiment (PMID 35140706)
- HCT116: experiment (PMID 34224368)

Cell type: Cancer cell, Intestine, Colorectal Cancer
Cell Ontology: CL:0001064
Papers: Proteogenomic Analysis of Human Colon Cancer Reveals New Therapeutic Opportunities. Cell 2019 (PMID 31031003) | Carcinoembryonic antigen (CEACAM) family members and Inflammatory Bowel Disease. Cytokine & growth factor reviews 2019 (PMID 31133507) | Genomic and transcriptomic profiling of carcinogenesis in patients with familial adenomatous polyposis. Gut 2019 (PMID 31744909) | Immunogenomics of Colorectal Cancer Response to Checkpoint Blockade: Analysis of the KEYNOTE 177 Trial and Validation Cohorts. Gastroenterology 2021 (PMID 34197832) | 14-3-3σ Functions as an Intestinal Tumor Suppressor. Cancer research 2021 (PMID 34224368) | Blood microbiota diversity determines response of advanced colorectal cancer to chemotherapy combined with adoptive T cell immunotherapy. Oncoimmunology 2021 (PMID 34595059) | CX3CR1 Acts as a Protective Biomarker in the Tumor Microenvironment of Colorectal Cancer. Frontiers in immunology 2022 (PMID 35140706)
